Compound: SC-514
Species: Homo sapiens
Database: DSigDB
Evidence: PubChem bioassay activity

Targets (1):
- EHMT2 (euchromatic histone lysine methyltransferase 2): Potency 14.1254 uM
